Gene list: regulation of camp biosynthetic process
Species: Homo sapiens
Database: Harmonizome dataset GO Biological Process Annotations 2015
Description: Any process that modulates the frequency, rate or extent of the chemical reactions and pathways resulting in the formation of the nucleotide cAMP (cyclic AMP, adenosine 3',5'-cyclophosphate). (Gene Ontology, GO_0030817)
Link: http://amigo.geneontology.org/amigo/term/GO:0030817
Set type: biological process

Genes (113):
EDN1, GRM2, MC2R, UCN, DRD4, EDNRB, CHRM3, GRM8, PDE2A, PRKCA, RAMP2, PTGIR, OPRM1, CCR2, GPER1, HRH4, ADCYAP1, AVPR2, P2RY11, MC4R, EDNRA, CHRM5, CRH, INSL3, MC1R,
NF1, HRH3, TAAR6, DRD3, RLN2, GSK3A, GPR21, ADCY7, CHRM1, ADORA3, ADRB1, GHRHR, APLP1, GHRH, CRHR1, AVP, GABBR1, ADRB3, ACR, HRH2, RXFP2, ADORA2B, GNAL, TSHR, PALM,
CHRM2, TAAR2, NPR3, RAMP1, TAAR8, CALCRL, TIMP2, CHRM4, NTRK1, ADRB2, FSHR, GABBR2, RAF1, DRD1, CALCA, CAP2, GALR3, GRM7, ADRA2A, GPR161, GRM3, P2RY13, GPR87, GALR1, LHCGR,
ABCA1, ADORA2A, TAAR5, ADCYAP1R1, TAAR1, CAP1, AKAP12, MRAP, GNAI3, AKAP5, MRAP2, GNAI2, GLP1R, GPR65, GIPR, OXER1, GPR52, GNG7, PTHLH, CALCR, GALR2, MC5R, NPFFR2, DRD2, HTR4,
MC3R, VIP, HRH1, VIPR2, HTR1B, AKAP6, LTB4R2, DRD5, NTRK2, ADM, GCG, NPY2R, PTH
